Organism: Homo sapiens
Source: Harmonizome dataset DisGeNET Gene-Disease Associations
Set type: disease
Association: gene-disease associations curated from genetic association studies
Measurement: genetic association by data aggregation from genome-wide association and other genetic association studies

Genes (15):
- BMP2 (bone morphogenetic protein 2)
- BMPR1B (bone morphogenetic protein receptor type 1B)
- DLX5 (distal-less homeobox 5)
- DLX6 (distal-less homeobox 6)
- FBN2 (fibrillin 2)
- GRM4 (glutamate metabotropic receptor 4)
- IRF6 (interferon regulatory factor 6)
- KCNJ16 (potassium inwardly rectifying channel subfamily J member 16)
- KCNJ2 (potassium inwardly rectifying channel subfamily J member 2)
- KIF15 (kinesin family member 15)
- MED13L (mediator complex subunit 13L)
- PAX2 (paired box 2)
- PHAX (phosphorylated adaptor for RNA export)
- SOX9 (SRY-box transcription factor 9)
- WNT1 (Wnt family member 1)

Gene set: Prieto X-Linked Mental Retardation Syndrome
Link: https://www.disgenet.org/browser/0/1/0/C1839730
